Organism: Homo sapiens
Source: CellMarker 2.0
Tissue: Spleen
Condition: normal

Marker genes (1):
- PTPRC (protein tyrosine phosphatase receptor type C): experiment (PMID 31892341)

Cell type: Immune cell, Spleen
Cell Ontology: CL:0000738
Papers: scRNA-seq assessment of the human lung, spleen, and esophagus tissue stability after cold preservation. Genome biology 2020 (PMID 31892341)
